nonmotile primary cilium assembly
Homo sapiens, Harmonizome dataset GO Biological Process Annotations 2015

The assembly of a primary cilium which contains a variable array of axonemal microtubules but does not contain molecular motors. Nonmotile primary cilia are found on many different cell types and function as sensory organelles that concentrate and organize sensory signaling molecules. (Gene Ontology, GO_0035058)

Link: http://amigo.geneontology.org/amigo/term/GO:0035058
Set type: biological process

Genes (14):
- TTC8 (tetratricopeptide repeat domain 8)
- BBS4 (Bardet-Biedl syndrome 4)
- MKKS (MKKS centrosomal shuttling protein)
- BBS2 (Bardet-Biedl syndrome 2)
- C2CD3 (C2 domain containing 3 centriole elongation regulator)
- CEP250 (centrosomal protein 250)
- CEP89 (centrosomal protein 89)
- FUZ (fuzzy planar cell polarity protein)
- BBS10 (Bardet-Biedl syndrome 10)
- BBS7 (Bardet-Biedl syndrome 7)
- VANGL2 (VANGL planar cell polarity protein 2)
- ARL13B (ARF like GTPase 13B)
- PCM1 (pericentriolar material 1)
- BBS1 (Bardet-Biedl syndrome 1)
